Organism: Mus musculus (genes given as human orthologs)
Source: ChEA3, literature ChIP-seq library
Content: genes bound by the factor in one published ChIP-seq study

Putative targets (300):
SC5D, DYRK1A, TBX3, RETREG1, TSKU, SGO1, LCMT1, EDF1, DIRAS1, MAFG, PCK1, KLF9, SH2D4A, GPD1L, GNMT, MIR23B, TNS1, TPPP2, GRHPR, EIF4EBP2, BAIAP2, MAP2K6, STAB2, MIR592, NAA20,
CNPY3, FLRT3, VPS13B, TGFBR1, TMEM184B, NEIL2, PHLDB1, CYB5D1, WDR5, RABGEF1, KMT2B, NPY, LEMD2, APBA1, PAFAH1B2, TDRD7, PLN, ALAS1, RNF135, PIM3, PRKAB2, UNC119B, NAV2, NSMCE4A, SLC8B1,
AZGP1, SCP2, ELF2, D2HGDH, PDK4, SLC22A14, MAT1A, TTC39C, APOA5, HTR3A, DGKG, TOMM40, ISY1, RXRA, ELL, HACL2, RASIP1, ELOVL5, TOB1, PLG, CEBPA, PCDH1, FABP1, ATL2, SERPINA5,
ASPG, PTPRF, SLC30A8, TRDMT1, EGFR, XBP1, BCL6, GCSAM, PCSK4, GRAMD2B, ATP6V1A, SUSD1, LRSAM1, AZIN1, RAD9B, CYP2G1P, PPP3CC, HIVEP2, POFUT3, RETSAT, EIF4EBP3, FOXO3, ZFAND6, HEATR5A, C8A,
PPP1R3G, SLC37A1, RNF215, IFNGR2, NOTCH1, MAP1LC3B, CD300LG, CCNF, BANP, IRF2BP2, FOXN3, GTPBP4, SLC29A1, SLC45A1, THADA, TMEM106B, CNIH1, MAST3, CLN8, SLC6A12, PFN4, MET, SLC22A23, ACACA, MIDN,
DNAJC11, RPL37A, CYP24A1, DHRS9, KLF15, RNPEPL1, NRP2, GSE1, RBP1, TMEM140, RNF144B, LENEP, ABTB2, OSGIN1, UGGT2, NRN1, NCALD, GCM1, RMI1, SELENOP, CUEDC2, DHCR7, SNX10, DPP9, DUSP14,
ALS2CL, SARDH, ID3, PPID, RBPMS, KLF3, VAV2, DIO3OS, RASSF6, SH3YL1, TGIF1, IL2RB, ANKRD27, ITPA, PLPP3, PCGF3, SLC4A3, CD28, RBM47, PBLD, NFIA, AGXT, POR, DNER, STAT5A,
H3-3B, FNDC3A, MYL2, MX2, GATA6, RNF39, NAMPT, CFAP20, RASSF1, KALRN, NR0B2, ZFAND4, THRA, F10, DAND5, SERPINA9, EBF1, PTPN1, RMND5A, SQSTM1, ST3GAL1, CELA2A, RDH8, IL12RB1, LHX6,
VPS41, ABCG8, TEKT5, TOX, PTPN13, USHBP1, MGLL, USP29, RPS14, ENHO, TNS4, METAP2, DUSP16, SLAIN2, KIZ, MIR410, PIGL, WDR81, RANBP10, WSB2, SEMA4B, ZFP36L1, RAMAC, OSBPL1A, NAGLU,
KHDRBS3, METTL14, BLM, PLEKHG3, AMFR, RREB1, ITM2B, ASAP3, CYP17A1, ENPP6, ARHGAP5, UOX, NTSR2, SOX6, MAD1L1, TOM1L2, ARPC2, IFNK, PLCXD2, IREB2, GHR, KLF12, NMRAL1, CYCS, ALDH1L1,
MGAT4B, AHCY, MED27, CRCP, SLC25A33, GLT1D1, DEDD2, EIF1, ZBTB16, LIFR, SNORD103C, RBM34, SIPA1L2, MYO1E, RAB20, HDHD5, DAGLA, TECR, SHROOM1, BPGM, TXN2, OTUD4, TNFRSF1B, NR3C2, ALPK3,
GNG7, DGAT2, OAF, SRRM3, TRIB1, TPST2, MYCN, ANO10, BRAP, KMT5A, AFM, TBC1D13, B3GALNT1, UNG, SHB, IGFBP1, MRPL28, FIGLA, SLX1B, VPS36, SOCS2, ATOH8, STARD10, AMDHD1, LDHB

Experiment (factor, PMID, method, cell type, species): FOXO1 23066095 CHIPSEQ LIVER MOUSE
